regulation of glutamate secretion
Homo sapiens, Gene Ontology annotations

Any process that modulates the frequency, rate or extent of the controlled release of glutamate.

Identifier: GO:0014048
Parent terms: is a regulation of organic acid transport; is a regulation of amino acid transport; is a regulation of secretion by cell
Regulates: regulates glutamate secretion
Child terms with annotated genes: positive regulation of glutamate secretion (10); negative regulation of glutamate secretion (3); regulation of glutamate secretion, neurotransmission (5)
Aspect: biological process
Evidence codes: IEA electronic annotation

Genes annotated directly (2):
- GABBR1 (gamma-aminobutyric acid type B receptor subunit 1): involved in, IEA
- GRM2 (glutamate metabotropic receptor 2): involved in, IEA

Further genes annotated to more specific terms (13):
ADORA1, ADORA2A, AVP, AVPR1A, DTNBP1, GRM7, KMO, NPY5R, NTSR1, RAB3GAP1, SLC38A2, STXBP1, SYT4
